Triglyceride storage disease with ichthyosis
Homo sapiens, DisGeNET, all sources

UMLS: C0268238
Class: Disease or Syndrome

Score 0.3 or more (1):
ABHD5

Score 0.1 to 0.3 (2):
- ANO10 (anoctamin 10)
- PNPLA2 (patatin like domain 2, triacylglycerol lipase)

Score below 0.1, mostly text-mined (38):
TTR, CD40LG, CIMAP2, AADAC, PLIN2, AGT, APOA1, CCND1, CD80, CD86, CDK4, CDKN2A, CPT2, DCX, ESR1, ETFA, ETFB, ETFDH, IFNG, ITGA2B, MDM2, NBL1, PARN, PDGFRB, SERPINA1,
PLIN1, S100A7, SHOX, SLC22A5, DGAT1, LPIN2, KDM4A, PEMT, CIC, AGK, PNPLA1, MICOS10-NBL1, H3P10
